Organism: Homo sapiens
Source: miEAA, miRTarBase mature

microRNAs (37):
- hsa-miR-4768-3p
- hsa-miR-190a-3p
- hsa-miR-6086
- hsa-miR-4789-5p
- hsa-miR-603
- hsa-miR-6516-5p
- hsa-miR-6806-5p
- hsa-miR-4722-5p
- hsa-miR-362-3p
- hsa-miR-377-5p
- hsa-miR-1827
- hsa-miR-330-3p
- hsa-miR-940
- hsa-miR-4789-3p
- hsa-miR-3941
- hsa-miR-6893-5p
- hsa-miR-4257
- hsa-miR-4649-3p
- hsa-miR-1183
- hsa-miR-6808-5p
- hsa-miR-329-3p
- hsa-miR-3142
- hsa-miR-219b-3p
- hsa-miR-6511a-5p
- hsa-miR-8485
- hsa-miR-2467-3p
- hsa-miR-5011-5p
- hsa-miR-6871-3p
- hsa-miR-5580-3p
- hsa-miR-1912-3p
- hsa-miR-6499-3p
- hsa-miR-1910-3p
- hsa-miR-455-3p
- hsa-miR-1245b-5p
- hsa-miR-1277-5p
- hsa-miR-1295b-5p
- hsa-miR-6835-3p

microRNA set: ZC3H6
